GO term: ventricular septum development
Species: Rattus norvegicus
Database: Gene Ontology annotations
Description: The progression of the ventricular septum over time from its formation to the mature structure.
Identifier: GO:0003281
Synonyms: interventricular septum development
Parent terms: is a cardiac septum development; part of cardiac ventricle development
Child terms with annotated genes: ventricular septum morphogenesis (55)
Aspect: biological process
Evidence codes: IEA electronic annotation; ISO sequence orthology

Genes annotated directly (3):
- Sall1 (spalt-like transcription factor 1): acts upstream of or within, ISO | involved in, ISO
- Mdm2 (MDM2 proto-oncogene): acts upstream of or within, ISO | involved in, IEA
- Mdm4 (MDM4 regulator of p53): acts upstream of or within, ISO | involved in, IEA

Genes annotated directly: acts upstream of or within, ISO (29):
- Cited2 (Cbp/p300 interacting transactivator with ED-rich tail 2)
- Cntrl (centriolin)
- Nprl3 (NPR3-like, GATOR1 complex subunit)
- Xirp2 (xin actin-binding repeat containing 2)
- Luzp1 (leucine zipper protein 1)
- Lrp2 (LDL receptor related protein 2)
- Ptk7 (protein tyrosine kinase 7)
- Robo1 (roundabout guidance receptor 1)
- Heg1 (heart development protein with EGF-like domains 1)
- Prdm1 (PR/SET domain 1)
- Trip11 (thyroid hormone receptor interactor 11)
- Smad6 (SMAD family member 6)
- Sufu (SUFU negative regulator of hedgehog signaling)
- Hectd1 (HECT domain E3 ubiquitin protein ligase 1)
- Ccn1 (cellular communication network factor 1)
- Dctn5 (dynactin subunit 5)
- Pde2a (phosphodiesterase 2A)
- Matr3 (matrin 3)
- Cxcr4 (C-X-C motif chemokine receptor 4)
- Sall4 (spalt-like transcription factor 4)
- Ap2b1 (adaptor related protein complex 2 subunit beta 1)
- Matr3-ps2 (matrin 3, pseudogene 2)
- Frs2 (fibroblast growth factor receptor substrate 2)
- Ltbp1 (latent transforming growth factor beta binding protein 1)
- Hoxa13 (homeo box A13)
- Cplane1 (ciliogenesis and planar polarity effector complex subunit 1)
- Lmo4 (LIM domain only 4)
- Smarca4 (SWI/SNF related BAF chromatin remodeling complex subunit ATPase 4)
- Dnm2 (dynamin 2)

Genes annotated directly: involved in, ISO (4):
Stra6, Wnt5a, Tbx5, Gata3

Genes annotated directly: involved in, IEA; ISO (5):
Gata4, Gja5, Hes1, Pax8, Wnt11

Further genes annotated to more specific terms (50):
- Sox11 (SRY-box transcription factor 11)
- Tgfbr1 (transforming growth factor, beta receptor 1)
- Fzd1 (frizzled class receptor 1)
- Tgfbr2 (transforming growth factor, beta receptor 2)
- Pitx2 (paired-like homeodomain 2)
- Fgfrl1 (fibroblast growth factor receptor-like 1)
- Slit3 (slit guidance ligand 3)
- Fgfr2 (fibroblast growth factor receptor 2)
- Fzd2 (frizzled class receptor 2)
- Smad7 (SMAD family member 7)
- Smad4 (SMAD family member 4)
- Notch1 (notch receptor 1)
- Bmp4 (bone morphogenetic protein 4)
- Slit2 (slit guidance ligand 2)
- Aplnr (apelin receptor)
- Tgfb2 (transforming growth factor, beta 2)
- Mir19b1 (microRNA 19b-1)
- Hey1 (hes-related family bHLH transcription factor with YRPW motif 1)
- Nsd2 (nuclear receptor binding SET domain protein 2)
- Bmpr2 (bone morphogenetic protein receptor type 2)
- Mir18a (microRNA 18a)
- Heyl (hes-related family bHLH transcription factor with YRPW motif-like)
- Id2 (inhibitor of DNA binding 2)
- Rbm15 (RNA binding motif protein 15)
- Prox1 (prospero homeobox 1)
- Egln1 (egl-9 family hypoxia-inducible factor 1)
- Zfpm2 (zinc finger protein, multitype 2)
- Mir92a1 (microRNA 92a-1)
- Mir19a (microRNA 19a)
- Acvr1 (activin A receptor type 1)
- Mir20a (microRNA 20a)
- Nog (noggin)
- Sox4 (SRY-box transcription factor 4)
- Mir19b2 (microRNA 19b-2)
- Adamts19 (ADAM metallopeptidase with thrombospondin type 1 motif, 19)
- Zfpm1 (zinc finger protein, multitype 1)
- Mir92a2 (microRNA 92a-2)
- Nos3 (nitric oxide synthase 3)
- Rbpj (recombination signal binding protein for immunoglobulin kappa J region)
- Sav1 (salvador family WW domain containing protein 1)
- Vangl2 (VANGL planar cell polarity protein 2)
- Mir106a (microRNA 106a)
- Tbx3 (T-box transcription factor 3)
- Nkx2-5 (NK2 homeobox 5)
- Robo2 (roundabout guidance receptor 2)
- Tgfbr3 (transforming growth factor beta receptor 3)
- Bmpr1a (bone morphogenetic protein receptor type 1A)
- Hey2 (hes-related family bHLH transcription factor with YRPW motif 2)
- Nfatc1 (nuclear factor of activated T-cells 1)
- Mir17 (microRNA 17)
